adenylylsulfatase activity
Gallus gallus, Gene Ontology annotations

Catalysis of the reaction: 5'-adenylyl sulfate + H2O = AMP + 2 H+ + sulfate.

Identifier: GO:0047627
Synonyms: adenylylsulphatase activity
Parent terms: is a hydrolase activity, acting on acid anhydrides, in sulfonyl-containing anhydrides
Aspect: molecular function
Evidence codes: IEA electronic annotation

Genes annotated directly (1):
- FHIT (fragile histidine triad diadenosine triphosphatase): enables, IEA
